Compound: PRAXADINE
Species: Homo sapiens
Database: Probes & Drugs

Targets (4):
- NOS1 (nitric oxide synthase 1): biochemical pActivity 6.4
- NOS3 (nitric oxide synthase 3): biochemical pActivity 6.3
- NOS2 (nitric oxide synthase 2): biochemical pActivity 6.16
- FFP: biochemical pActivity 4.3
